# gold iridophore

Organism: Danio rerio
Source: ZFIN single-gene phenotypes, by affected structure or process
Aspect: zebrafish anatomy

Iridescent iridophore containing gold reflecting platelets.

Genes whose perturbation gives this phenotype (2):
- bs: (absent) bs<two22/two22> ZDB-PUB-130605-17
- pk: (absent) pk<two19/two19> ZDB-PUB-130605-17

Identifier: ZFA:0005151
Parent terms: is a iridophore
